Ornithine degradation
Homo sapiens, PANTHER Pathway, Enrichment Map gene sets

Identifier: P02758

Genes (3):
- ODC1 (ornithine decarboxylase 1)
- AZIN1 (antizyme inhibitor 1)
- AZIN2 (antizyme inhibitor 2)
